GO term: positive regulation of retrograde protein transport, ER to cytosol
Species: Xenopus laevis
Database: Gene Ontology annotations
Description: Any process that activates or increases the frequency, rate or extent of retrograde protein transport, ER to cytosol.
Identifier: GO:1904154
Synonyms: positive regulation of protein dislocation from ER; positive regulation of protein retrotranslocation from ER; positive regulation of retrograde protein transport, endoplasmic reticulum to cytosol; up regulation of protein dislocation from ER; up regulation of retrograde protein transport, endoplasmic reticulum to cytosol; up regulation of retrograde protein transport, ER to cytosol
Parent terms: is a positive regulation of protein transport; is a regulation of retrograde protein transport, ER to cytosol
Regulates: positively regulates retrograde protein transport, ER to cytosol
Aspect: biological process
Evidence codes: IEA electronic annotation

Genes annotated directly (2):
- edem1.L (ER degradation enhancing alpha-mannosidase like protein 1 L homeolog): acts upstream of or within, IEA
- edem2.L (ER degradation enhancer, mannosidase alpha-like 2 L homeolog): acts upstream of or within, IEA
